Transcription factor: Capg (capping actin protein, gelsolin like) (part 2 of 2)
Species: Mus musculus
Database: TFLink, small- and large-scale evidence

Targets, continued:
Mrpl32, Mrpl34, Mrpl35, Mrpl39, Mrpl41, Mrpl45, Mrpl48, Mrpl49, Mrpl55, Mrpl58, Mrpl9, Mrps12, Mrps16, Mrps18c, Mrps2, Mrps21, Mrps22, Mrps25, Mrps26, Mrps27, Mrps31, Mrps33, Msantd3, Msh2, Msh4,
Msl2, Msl3l2, Msrb1, Mta2, Mtap, Mtch1, Mtcl2, Mtcl3, Mterf4, Mtf1, Mtf2, Mtfmt, Mtfp1, Mtg1, Mthfd1, Mthfr, Mtln, Mtmr6, Mtmr9, Mtnd2, Mto1, Mtor, Mtr, Mtres1, Mtrex,
Mtrf1l, Mtss2, Mttp, Muc1, Mus81, Mvb12a, Mxd1, Mxd4, Mxi1, Mycn, Mydgf, Myg1, Myl4, Myl6b, Mylk, Mymx, Mynn, Myo1e, Myo1h, Myo9b, Myorg, Myrf, Myt1l, Mzt2, N4bp1,
N4bp2l2, Naa12, Naa30, Naa40, Naa50, Nadk2, Nadsyn1, Nae1, Naf1, Nagpa, Nags, Nanos1, Napa, Napb, Napg, Nars2, Nasp, Nat10, Nat8f4, Nat9, Natd1, Naxe, Nbeal2, Nbr1, Ncam1,
Ncan, Ncapd2, Ncapg, Ncbp3, Ncdn, Ncln, Ncoa2, Ncoa5, Ncoa7, Ndc1, Ndor1, Ndrg3, Ndufa10, Ndufa12, Ndufa13, Ndufa3, Ndufa5, Ndufa7, Ndufa8, Ndufaf1, Ndufaf4, Ndufaf6, Ndufb4, Ndufb6, Ndufb7,
Ndufb8, Ndufb9, Ndufc1, Ndufs2, Ndufs3, Ndufs4, Ndufs5, Ndufs6, Ndufs7, Ndufs8, Ndufv1, Ndufv2, Ndufv3, Necap2, Nedd8, Neil1, Nek11, Nek3, Nelfa, Nelfcd, Nemf, Net1, Neu3, Neurod1, Nf2,
Nfasc, Nfat5, Nfatc2ip, Nfe2l1, Nfia, Nfkb2, Nfkbib, Nfkbie, Nfrkb, Nfu1, Nfxl1, Nfyc, Ngdn, Nifk, Nipa2, Nipal3, Nipsnap1, Nkain2, Nkd2, Nkiras1, Nkiras2, Nle1, Nlgn2, Nlrp6, Nmbr,
Nme1, Nme5, Nmi, Nmnat1, Nmt1, Nnt, Noa1, Nob1, Noc2l, Nod2, Nol10, Nol11, Nol4, Nol6, Nol9, Nom1, Nomo1, Nop10, Nop14, Nop16, Nop56, Nop58, Nosip, Notch1, Npas2,
Npat, Npc1, Npc2, Npdc1, Npff, Nphp3, Npl, Npm1, Npr1, Npy1r, Nqo1, Nqo2, Nr2c2ap, Nrbp1, Nrdc, Nrm, Nrxn2, Nsa2, Nsfl1c, Nsmce3, Nsmce4a, Nsun5, Nsun6, Nt5c, Nt5c3,
Nt5e, Ntmt1, Nub1, Nubp1, Nudcd1, Nudt1, Nudt12, Nudt13, Nudt16, Nudt16l1, Nudt22, Nudt6, Nudt8, Nuf2, Nufip2, Numb, Nup107, Nup153, Nup155, Nup205, Nup54, Nup58, Nus1, Nxph1, Oas1b,
Oas1c, Oat, Oaz1, Oaz2, Odad3, Odc1, Odr4, Ofd1, Ogdh, Ogfod2, Ogt, Ola1, Olfm1, Oma1, Ooep, Opa1, Oplah, Orc4, Orc5, Ormdl1, Ormdl3, Os9, Osbpl10, Osbpl7, Osbpl8,
Osbpl9, Oser1, Osgepl1, Otud1, Otud3, Otud4, Otud6b, Ovca2, Oxsm, Oxsr1, P3h1, P4hb, Pabpc4, Pacc1, Paf1, Pafah1b3, Pafah2, Pak4, Pakap, Palld, Pals2, Pank3, Pank4, Paox, Papss1,
Paqr3, Pard6a, Parg, Park7, Parl, Parm1, Parn, Parp2, Parp3, Parp4, Parp6, Parp9, Pars2, Patl1, Pax9, Pbrm1, Pbx3, Pbx4, Pcbp2, Pcbp3, Pcca, Pcdh8, Pcdha1, Pcdha2, Pcdha5,
Pcdhb18, Pcdhb8, Pcdhga11, Pcdhga3, Pcdhga4, Pcdhga8, Pcdhga9, Pcdhgb2, Pcdhgb4, Pcdhgb5, Pcdhgc3, Pcf11, Pcgf1, Pcgf3, Pcgf6, Pcid2, Pcm1, Pcmtd1, Pcnp, Pcnt, Pcnx1, Pcnx2, Pcnx4, Pcsk5, Pcx,
Pcyox1, Pcyt1a, Pcyt2, Pdcd10, Pdcd2l, Pdcd5, Pdcl, Pdcl3, Pde11a, Pde4d, Pde5a, Pde6d, Pdhx, Pdia5, Pdk2, Pdlim2, Pdp1, Pdpk1, Pdrg1, Pdxdc1, Pdxk, Pdzd11, Pdzd2, Pebp1, Pef1,
Peli1, Pelo, Pelp1, Pepd, Pes1, Pet117, Pex10, Pex12, Pex6, Pfas, Pfdn4, Pfkfb2, Pfkfb3, Pgam1, Pgam5, Pgap2, Pgbd5, Pgghg, Pgm2, Pgm2l1, Pgpep1l, Phb2, Phf13, Phf14, Phf21b,
Phf6, Phip, Phkg2, Phlpp1, Phospho2, Phtf1, Pi4ka, Pi4kb, Pidd1, Piezo1, Pigc, Pigg, Pigm, Pigo, Pigs, Pigu, Pigx, Pik3c3, Pik3ip1, Pik3r2, Pim2, Pink1, Pip4k2c, Pip5k1a, Pip5k1c,
Pipox, Pisd, Pitpnc1, Pitpnm3, Pitx1, Pitx2, Pitx3, Pja2, Pjvk, Pkd1, Pkmyt1, Pkn2, Pknox1, Pknox2, Pkp4, Pla2g4f, Plaa, Plat, Plbd2, Plcg2, Plch2, Pld1, Pld3, Pld6, Plec,
Plekha1, Plekha4, Plekha7, Plekhb1, Plekhf2, Plekhg2, Plekhg4, Plekhg5, Plekhj1, Plekhm1, Plin3, Plin5, Plk1, Plod3, Plppr2, Pls1, Plxnb2, Pmaip1, Pml, Pmpcb, Pms1, Pnisr, Pnkd, Pnpla3, Pnpla7,
Pnpla8, Pnpt1, Pnrc1, Poc1a, Pofut2, Poglut2, Pold3, Poldip3, Pole4, Polg, Polg2, Polm, Poln, Polq, Polr1b, Polr1d, Polr1e, Polr1f, Polr1h, Polr1has, Polr2a, Polr2b, Polr2d, Polr2e, Polr2j,
Polr2m, Polr3a, Polr3c, Polr3e, Polr3gl, Polr3h, Pomt1, Pon3, Pop4, Pop7, Por, Pou2f2, Ppan, Ppdpf, Ppef2, Ppfibp2, Ppih, Ppil4, Ppip5k1, Ppm1f, Ppm1h, Ppm1k, Ppme1, Ppox, Ppp1cc,
Ppp1r11, Ppp1r12b, Ppp1r13l, Ppp1r14a, Ppp1r14b, Ppp1r15a, Ppp1r16b, Ppp1r35, Ppp1r3b, Ppp1r8, Ppp1r9a, Ppp2ca, Ppp2cb, Ppp2r3d, Ppp2r5a, Ppp3ca, Ppp3cb, Ppp4r3b, Ppp6c, Ppp6r1, Ppp6r3, Pradc1, Prc1, Prcc, Prcp,
Prdm2, Prdm4, Prdx1, Prdx5, Prelid2, Prepl, Prim1, Prim2, Prkab1, Prkag1, Prkag3, Prkcsh, Prkdc, Prkn, Prkra, Prkx, Prlhr, Prmt5, Prodh2, Prpf18, Prpf19, Prpf31, Prpf38b, Prpf39, Prpf4,
Prps1l3, Prpsap2, Prr13, Prr14l, Prr15l, Prrc2a, Prrc2c, Prrg2, Prrg4, Prss16, Prss36, Prss38, Prss48, Prss50, Psd3, Psen2, Pskh1, Psma1, Psma2, Psma4, Psmb3, Psmb7, Psmb9, Psmc3ip, Psmd1,
Psmd11, Psmd12, Psmd2, Psmd3, Psmd5, Psmd6, Psmd7, Psmd8, Psme3ip1, Psme4, Psmf1, Psmg3, Psph, Psrc1, Pstk, Ptcd1, Ptcd2, Ptch2, Ptdss2, Pten, Ptges2, Ptges3, Ptma, Ptp4a2, Ptpa,
Ptpn3, Ptpn6, Ptprn2, Ptprs, Ptpru, Pts, Pum3, Purg, Pus3, Pus7l, Pvr, Pwp1, Pxk, Pxn, Pxt1, Pygo2, Qpctl, Qrich1, Qtgal, Qtrt2, R3hcc1, Rab11a, Rab11fip3, Rab12, Rab13,
Rab14, Rab18, Rab1a, Rab1b, Rab26, Rab27a, Rab29, Rab2b, Rab30, Rab32, Rab39a, Rab3b, Rab3c, Rab40c, Rab4b, Rab5b, Rab5c, Rab6a, Rab7, Rab8a, Rabac1, Rabepk, Rabgap1, Rabggta, Rabggtb,
Rabl2, Rac3, Rack1, Rad1, Rad17, Rad21, Rad23a, Rad54l2, Rad9b, Radil, Rae1, Ralb, Ralbp1, Ralgapa1, Ralgapa2, Ralgapb, Ramacl, Ranbp10, Ranbp2, Ranbp3, Rangap1, Rangrf, Rap2a, Rapgef1, Rara,
Rarg, Rars1, Rasal2, Rassf1, Rassf3, Rassf7, Rassf8, Raver1, Rbbp5, Rbbp9, Rbck1, Rbfox2, Rbfox3, Rbl2, Rbm12b2, Rbm15b, Rbm17, Rbm22, Rbm25, Rbm26, Rbm27, Rbm33, Rbm34, Rbm42, Rbm45,
Rbm4b, Rbm6, Rbms2, Rbmxl2, Rbp7, Rbpjl, Rbsn, Rc3h2, Rcan1, Rcc1, Rcc2, Rccd1, Rcor2, Rdh13, Rdh14, Rdh5, Rec114, Rela, Relb, Rell1, Relt, Rer1, Rere, Retreg3, Retsat,
Rev1, Rexo1, Rexo4, Rffl, Rfx7, Rgl2, Rgs3, Rgs9, Rhbdd2, Rhoa, Rhof, Rhog, Rhot1, Rhou, Rin1, Rint1, Ripor2, Rita1, Rlf, Rmc1, Rmi1, Rmnd5a, Rnaseh1, Rnaseh2a, Rnasel,
Rnf11, Rnf111, Rnf115, Rnf122, Rnf123, Rnf128, Rnf14, Rnf141, Rnf150, Rnf157, Rnf181, Rnf182, Rnf187, Rnf224, Rnf25, Rnf32, Rnf38, Rnf4, Rnf44, Rnf6, Rnf7, Rnf8, Rnft2, Rnmt, Rnpep,
Robo3, Rock2, Ropn1l, Rpf2, Rpgrip1, Rpgrip1l, Rpl10a, Rpl12, Rpl13, Rpl13a, Rpl14, Rpl15, Rpl18, Rpl22, Rpl23, Rpl23a, Rpl24, Rpl26, Rpl27, Rpl29, Rpl3, Rpl32, Rpl34, Rpl36, Rpl36a,
Rpl38, Rpl5, Rpl7l1, Rpl8, Rplp0, Rpp21, Rpp30, Rprd1b, Rprm, Rps10, Rps12, Rps15, Rps17, Rps18, Rps19, Rps2, Rps20, Rps21, Rps23rg1, Rps24, Rps27a, Rps28, Rps29, Rps3a1, Rps5,
Rps6ka1, Rps6kb2, Rps7, Rps8, Rps9, Rptor, Rpusd2, Rpusd4, Rras, Rras2, Rrh, Rrm2b, Rrp1, Rrp15, Rrp36, Rrp7a, Rrp8, Rrs1, Rsl1d1, Rspry1, Rsrc1, Rsrc2, Rsu1, Rtca, Rtf2,
Rtkn2, Rtn3, Rtn4, Rtn4rl1, Rubcn, Rufy1, Rufy4, Rwdd4a, Rxfp2, Rxylt1, Saal1, Sack1d, Sack1g, Sae1, Safb, Safb2, Sall4, Samd12, Samhd1, Samtor, Sanbr, Sapcd2, Sar1a, Saraf, Sarm1,
Sars1, Sars2, Sart1, Sass6, Sat1, Scai, Scamp3, Scara5, Scarb1, Scd1, Scg3, Scg5, Scgb1c1, Schip1, Scly, Scn3a, Scnn1g, Scoc, Scpep1, Scrib, Scrn2, Scrn3, Scyl2, Scyl3, Sdad1,
Sdccag8, Sde2, Sdk2, Sec11c, Sec13, Sec14l2, Sec14l5, Sec22b, Sec23ip, Sec24c, Sec31a, Sec61a1, Sec61a2, Sel1l, Selenof, Selenok, Selenow, Sema3b, Sema5b, Sema6a, Sema6b, Senp1, Senp2, Senp5, Septin1,
Septin2, Septin9, Serac1, Serbp1, Serhl, Serinc3, Serpina3i, Serping1, Serpini1, Sertad1, Sertad2, Sesn1, Set, Setdb2, Sez6l2, Sf1, Sf3a2, Sf3a3, Sf3b1, Sf3b2, Sf3b6, Sfi1, Sfpq, Sfr1, Sft2d1,
Sft2d2, Sfxn2, Sgf29, Sgip1, Sgk1, Sgms1, Sgo1, Sgsm1, Sgsm3, Sh2d3c, Sh3gl1, Shank3, Shb, Shc1, Shcbp1, Shcbp1l, Shisa7, Shisal2a, Shld1, Shmt1, Shoc2, Shpk, Shprh, Shroom3, Siae,
Sigmar1, Sike1, Sin3b, Sipa1l3, Sir2l1, Sirt2, Sirt4, Sirt6, Sirt7, Six5, Skap2, Skic3, Skic8, Skp2, Slbp, Slc12a2, Slc12a9, Slc16a1, Slc16a13, Slc16a3, Slc16a4, Slc17a5, Slc17a6, Slc19a2, Slc19a3,
Slc22a15, Slc22a21, Slc25a1, Slc25a19, Slc25a27, Slc25a30, Slc25a32, Slc25a39, Slc25a44, Slc2a4, Slc2a8, Slc30a5, Slc30a6, Slc31a1, Slc31a2, Slc33a1, Slc35a1, Slc35a3, Slc35b1, Slc35b2, Slc35b4, Slc35e2, Slc35g1, Slc36a1, Slc38a10,
Slc38a12, Slc38a4, Slc38a7, Slc38a9, Slc39a3, Slc44a2, Slc44a3, Slc45a4, Slc48a1, Slc4a2, Slc5a11, Slc60a1, Slc60a2b, Slc61a1, Slc66a1, Slc66a2, Slc66a3, Slc68a1, Slc6a16, Slc6a19, Slc7a1, Slc7a3, Slc7a5, Slc8a2, Slc8b1,
Slc9a1, Slc9a5, Slco4a1, Slco5a1, Slitrk5, Slx1b, Slx4, Slx4ip, Smap1, Smarca5, Smarcal1, Smarcc1, Smarcc2, Smarcd2, Smg1, Smg6, Smim1, Smim12, Smim13, Smim17, Smim20, Smim26, Smim29, Smim8, Smpd3,
Smtn, Smu1, Smurf2, Snap23, Snap29, Snapc1, Snapc2, Snapc3, Snapc5, Snapin, Sncb, Snn, Snrk, Snrnp200, Snrnp27, Snrpa, Snrpa1, Snrpc, Snrpd2, Snrpd3, Snrpe, Sntb2, Sntg2, Snx1, Snx11,
Snx15, Snx17, Snx18, Snx19, Snx22, Snx27, Snx3, Snx32, Socs1, Socs2, Socs5, Sod1, Sorl1, Sox15, Sox8, Sp4, Spa17, Spag7, Spart, Spata20, Spata24, Spata2l, Spata33, Spata7, Spats1,
Spcs2, Specc1, Spef1l, Spg11, Sphk1, Sphk2, Spic, Spindoc, Spink10, Spink2, Spmip7, Spmip8, Spns1, Spop, Spr, Spred2, Spring1, Spry1, Spry4, Sptan1, Sptb, Srcin1, Srebf2, Srek1, Srfbp1,
Srgap2, Srl, Srp19, Srp68, Srp9, Srpk1, Srpra, Srr, Srrm1, Srrm2, Srrm3, Srsf11, Srsf2, Srsf5, Ss18l2, Ssbp1, Ssbp3, Ssna1, Ssr1, Ssr2, Ssr3, Ssu72, St13, St3gal2, St6gal1,
St6galnac6, St7, St8sia1, St8sia3, Stag1, Stam2, Stard5, Stard7, Stat3, Stat6, Stk11ip, Stk32c, Stk36, Stk38, Stk38l, Stk40, Stn1, Stom, Stoml1, Stoml2, Ston1, Stpg1, Strada, Stradb, Strn3,
Stt3a, Stx16, Stx4a, Stxbp2, Stxbp3, Stxbp5, Styxl1, Sucla2, Suclg2, Suds3, Sugct, Sugp2, Sumf1, Sumf2, Sun1, Supt3, Supt5, Surf6, Susd6, Svop, Swi5, Syf2, Sympk, Syndig1, Syne4,
Syngr1, Syp, Sys1, Syt14, Syt7, Szrd1, Tacc3, Taco1, Tada3, Taf12, Taf1c, Taf1d, Taf3, Taf5, Taf6l, Taf7, Taf8, Taf9, Tafa2, Tafa3, Tamm41, Taok3, Tarbp1, Tarbp2, Tardbp,
Tars1, Tars2, Tas1r1, Tasor2, Tatdn1, Taz, Tbata, Tbc1d1, Tbc1d10a, Tbc1d13, Tbc1d14, Tbc1d15, Tbc1d17, Tbc1d19, Tbc1d32, Tbc1d7, Tbc1d9, Tbc1d9b, Tbcb, Tbccd1, Tbcd, Tbl3, Tbpl1, Tbrg1, Tbxa2r,
Tc2n, Tcaf1, Tcaf2, Tcam1, Tcea2, Tcerg1, Tcf3, Tcf4, Tchp, Tcof1, Tcp1, Tcta, Tctn1, Tctn3, Tdp1, Tdp2, Tdrd12, Tdrd3, Tdrd5, Tecpr1, Tedc1, Tent4a, Tent4b, Tent5b, Tep1,
Terf1, Terf2, Terf2ip, Tesmin, Tet1, Tex10, Tex14, Tex19.1, Tex2, Tex22, Tex26, Tex261, Tex52, Tfb2m, Tfdp2, Tfe3, Tfeb, Tfip11, Tfpt, Tgfb1i1, Thap1, Thap12, Thap2, Them4, Them6,
Thoc3, Thoc6, Thop1, Thra, Thumpd3, Thyn1, Tia1, Tial1, Tigar, Timcc, Timeless, Timm10, Timm13, Timm17a, Timm23, Timm29, Timm50, Timm9, Timmdc1, Timp3, Tinf2, Tiparp, Tipin, Tiprl, Tjp2,
Tjp3, Tlcd2, Tle1, Tle3, Tle4, Tlk2, Tln1, Tlnrd1, Tm4sf5, Tm9sf4, Tma16, Tmbim4, Tmcc2, Tmed2, Tmed4, Tmed9, Tmem101, Tmem102, Tmem106c, Tmem115, Tmem126a, Tmem126b, Tmem129, Tmem131, Tmem132a,
Tmem140, Tmem147, Tmem150a, Tmem151a, Tmem158, Tmem160, Tmem161a, Tmem163, Tmem167b, Tmem179b, Tmem184c, Tmem19, Tmem200a, Tmem201, Tmem205, Tmem208, Tmem219, Tmem220, Tmem222, Tmem231, Tmem248, Tmem256, Tmem268, Tmem270, Tmem33,
Tmem38b, Tmem39a, Tmem39b, Tmem41b, Tmem47, Tmem50a, Tmem50b, Tmem59l, Tmem63b, Tmem70, Tmem86a, Tmod3, Tmtc1, Tmtc3, Tmx1, Tnfaip1, Tnfaip8, Tnfrsf21, Tnfrsf22, Tnip2, Tnk1, Tnnt1, Tnpo3, Tnrc6b, Tns1,
Tob2, Togaram1, Tollip, Tom1, Tomm20, Tomm22, Tomm40, Tomm5, Tomm7, Top1, Top1mt, Top2b, Tor1a, Tor1aip1, Tor1aip2, Tor1b, Tor2a, Tox4, Tpd52l1, Tph1, Tph2, Tpm3, Tpp1, Tpp2, Tppp,
Tpr, Tpra1, Tprg1l, Tpst2, Tpx2, Trabd2b, Traf5, Traf7, Trak2, Tram2, Trap1, Trappc11, Trappc2, Trappc2b, Trappc2l, Trappc3, Trappc5, Trappc8, Trappc9, Trim13, Trim2, Trim26, Trim34a, Trim35, Trim46,
Trim52, Trim56, Trim8, Trip12, Trip13, Trip4, Triqk, Trir, Trmt1, Trmt10b, Trmt10c, Trmt112, Trmt13, Trnp1, Trp53, Trp53bp2, Trp53i11, Trpc4ap, Trpm8, Trpt1, Tsacc, Tsc22d4, Tsfm, Tsga10, Tsnaxip1,
Tspan14, Tspan5, Tssc4, Tstd3, Ttbk2, Ttc1, Ttc12, Ttc14, Ttc21a, Ttc21b, Ttc24, Ttc4, Ttc41, Ttc5, Ttc8, Tti2, Ttll1, Ttll13, Ttll6, Tuba4a, Tubb2a, Tubb2b, Tube1, Tubg1, Tubgcp3,
Tubgcp5, Tubgcp6, Tufm, Tut1, Tvp23a, Txndc15, Txnip, Txnl1, Txnl4a, Txnl4b, Tyms, Tyw3, Tyw5, U2af1, U2surp, Ubald2, Ubap2, Ube2c, Ube2d1, Ube2d2a, Ube2d3, Ube2e3, Ube2i, Ube2j2, Ube2l6,
Ube2q1, Ube2v1, Ube2z, Ube3b, Ubl3, Ubl5, Ublcp1, Ubn1, Ubn2, Ubr2, Ubr3, Ubr4, Ubxn1, Ubxn11, Ubxn4, Uchl3, Uevld, Ufl1, Ufm1, Ufsp1, Uggt2, Unc119b, Unc13b, Unc50, Upf3a,
Uprt, Uqcc4, Uqcc6, Uqcr11, Uqcrb, Uqcrc1, Uqcrfs1, Uqcrq, Urah, Urgcp, Usb1, Usf3, Ushbp1, Usp1, Usp16, Usp19, Usp2, Usp21, Usp34, Usp35, Usp38, Usp45, Usp49, Usp5, Uspl1,
Utp11, Utp23, Utp25, Utp3, Uvrag, Uvssa, Vamp1, Vamp8, Vangl1, Vangl2, Vcl, Vcp, Vcpip1, Vdac3, Vezt, Vipas39, Vkorc1, Vps11, Vps13a, Vps13d, Vps18, Vps25, Vps26a, Vps28, Vps29,
Vps33a, Vps35l, Vps41, Vps4a, Vps50, Vps51, Vps52, Vsig10, Vsir, Vstm2l, Vta1, Vwc2l, Vwf, Wapl, Wars1, Wars2, Washc1, Washc2, Wasl, Wbp1, Wbp1l, Wbp2, Wbp4, Wdcp, Wdfy1,
Wdpcp, Wdr12, Wdr18, Wdr19, Wdr24, Wdr25, Wdr33, Wdr35, Wdr36, Wdr37, Wdr4, Wdr41, Wdr45b, Wdr47, Wdr48, Wdr53, Wdr59, Wdr70, Wdr73, Wdr75, Wdr76, Wdr83, Wdr89, Wdr90, Wdtc1,
Wfs1, Whr1, Wipi2, Wiz, Wnk1, Wnt7a, Wnt8a, Wrap53, Wrn, Wrnip1, Wsb1, Wsb2, Wwc2, Xkr8, Xpa, Xpnpep1, Xpnpep3, Xpot, Xrcc2, Xrra1, Xtbd1, Xxylt1, Xylb, Yars1, Yeats4,
Yipf2, Yipf4, Yipf5, Yipf6, Yjefn3, Ylpm1, Ypel5, Ywhag, Ywhaq, Ywhaz, Zbed4, Zbtb17, Zbtb18, Zbtb21, Zbtb24, Zbtb26, Zbtb3, Zbtb40, Zbtb6, Zbtb7b, Zbtb7c, Zbtb8b, Zc3h10, Zc3h12b, Zc3h12c,
Zc3h14, Zc3hc1, Zcchc14, Zcchc4, Zcchc8, Zcchc9, Zcwpw1, Zdhhc1, Zdhhc12, Zdhhc17, Zdhhc18, Zdhhc2, Zdhhc20, Zfand2b, Zfand4, Zfand6, Zfc3h1, Zfp1, Zfp1004, Zfp1008, Zfp106, Zfp11, Zfp113, Zfp119a, Zfp119b,
Zfp12, Zfp128, Zfp13, Zfp142, Zfp148, Zfp169, Zfp174, Zfp213, Zfp217, Zfp24, Zfp260, Zfp266, Zfp267, Zfp277, Zfp280d, Zfp281, Zfp282, Zfp292, Zfp30, Zfp318, Zfp319, Zfp326, Zfp329, Zfp345, Zfp346,
Zfp354a, Zfp354c, Zfp367, Zfp369, Zfp382, Zfp398, Zfp408, Zfp410, Zfp418, Zfp420, Zfp422, Zfp438, Zfp444, Zfp457, Zfp459, Zfp46, Zfp462, Zfp472, Zfp558, Zfp579, Zfp593, Zfp595, Zfp60, Zfp607b, Zfp609,
Zfp61, Zfp617, Zfp619, Zfp637, Zfp638, Zfp639, Zfp64, Zfp646, Zfp65, Zfp652, Zfp658, Zfp664, Zfp668, Zfp687, Zfp704, Zfp706, Zfp708, Zfp712, Zfp729a, Zfp729b, Zfp738, Zfp74, Zfp746, Zfp747, Zfp747l1,
Zfp760, Zfp764l1, Zfp770, Zfp771, Zfp787, Zfp790, Zfp791, Zfp799, Zfp810, Zfp811, Zfp825, Zfp84, Zfp846, Zfp865, Zfp868, Zfp87, Zfp872, Zfp879, Zfp93, Zfp936, Zfp938, Zfp946, Zfp947, Zfp949, Zfp953,
Zfp956, Zfp960, Zfp961, Zfpl1, Zfpm1, Zfyve1, Zfyve16, Zfyve19, Zgpat, Zhx3, Zkscan4, Zkscan5, Zkscan8, Zmat2, Zmiz1, Zmym1, Zmym2, Zmym4, Zmynd8, Zng1, Znhit1, Znhit3, Znrf1, Znrf2, Zp3,
Zranb1, Zscan10, Zscan2, Zscan20, Zscan21, Zscan22, Zswim3, Zswim4, Zzef1, Zzz3
